Set: Thin Cerebellar Molecular Layer MP:0000890
Species: Mus musculus
Database: Enrichr library MGI Mammalian Phenotype Level 4 2024
Set type: genes associated with a phenotype
Resource: http://www.informatics.jax.org/

Genes (28):
Grin2c Grid2 Sptbn2 Neurod4 Ip6k3 Rogdi Phyhipl Cacna1a Atm Slc25a46 Skor2 Map1a Aff1 Klhl1 Ank3 Wwox Cacna1g Afg3l2 Tubb4a Prnp Bmi1 Thrb Foxp2 Mapk8ip2 Rora
Cend1 Mast1 Atp2b2
